# complement component 5 deficiency

Organism: Homo sapiens
Source: GenCC gene-disease validity submissions

Genes (1):
- C5 (complement C5): strong (autosomal recessive, Labcorp Genetics (formerly Invitae)) PMID:7730648 PMID:19414197

Identifier: MONDO:0012295
